BHLHA9 (basic helix-loop-helix family member a9)
Homo sapiens, ChEA3 tissue library, upper GI

Content: genes co-expressed with the factor in samples of this tissue

Co-expressed genes (300):
AC002429.4, RP11-434C1.6, AVP, CTC-360J11.5, NECAP1P1, RP11-665E10.3, RP11-515C16.1, C1orf185, OR4D6, RP11-552J9.1, OR10W1, NDUFS6P1, CTC-479C5.11, TRDJ3, PIGCP2, RP11-12A20.10, AC022153.1, UQCRFS1P3, RAP1BP3, RP11-386M24.5, OR2L1P, RNF7P1, COX6CP14, GPR6, GPR143YP,
FAM8A4P, RP11-601H16.1, RP11-566H16.1, RP11-31H5.1, SERPINA9, MTND4LP10, OR52E7P, TENT5D, PIP, RP11-1267H10.3, RP11-14I17.1, RP4-733B9.1, RP11-139G7.1, FAF2P1, VN1R91P, RP11-79C6.1, RP11-529J17.5, RP11-251G23.2, UGT2B29P, FDCSP, RP11-566K19.9, IGHV3-35, RP11-277I20.2, RPL34P22, OPTC,
AC006026.12, MICOS10P3, DUX4L8, ZDHHC19, HSPA8P6, RP11-17G11.1, RP11-1167A19.6, RPS20P25, KLF14, MRPS21P9, AC208162.1, AC225828.1, AC254847.1, AC009238.6, TMEM202, RP11-305B6.1, GLT6D1, RPS3AP40, TSPY11P, RP11-447H19.2, RP11-794P6.2, AC006427.2, AC006335.2, RP11-816B4.1, RP3-509I19.1,
RP3-406A7.5, RP11-428O23.1, AC020550.7, RP11-146F11.2, MAN1A2P1, RP4-631H13.5, EPO, OR6K5P, PRAMEF18, VN1R76P, ZNF519P4, RP11-27I1.6, MTND4LP9, AC000041.10, CT476828.1, CT476828.10, CT476828.12, CT476828.13, CT476828.14, CT476828.15, CT476828.16, CT476828.17, CT476828.18, CT476828.19, CT476828.2,
CT476828.23, CT476828.24, CT476828.25, CT476828.3, CT476828.4, CT476828.6, CT476828.7, CT476828.8, CT476828.9, RP11-546B8.1, PPP1R12BP1, OR52K1, DUX4L1, DUX4L2, DUX4L3, DUX4L5, DUX4L6, TXNP2, KRT8P22, AC021876.4, ALX1, RP11-403D15.1, AC236040.1, PRKACG, AC099535.4,
RP1-196A12.1, AC092580.2, HINT1P2, GGT4P, RP11-793I11.1, PFN1P11, ASNSP4, LAMTOR3P2, HMGN1P34, ATP12A, MTND2P14, RNASEH1P2, DMRT3, RPL7P27, NIFKP9, RP11-510M2.4, RP11-757G14.3, PTGER4P2, RP11-183C12.1, RFC3P1, VN1R92P, RP11-507D14.4, IGHVIII-67-2, RPL31P9, TBX15,
RP11-72I8.2, UBE2V1P5, FSCB, OR7E161P, RP11-377K22.2, AL008723.1, IGHVII-1-1, RPS23P3, TVP23CP2, USP9YP32, USP9YP7, HMGB1P27, SYCE3, MTND5P8, FAM90A17, RP4-798A17.5, RP11-447H19.4, AC080125.1, H2BP6, HJV, TMEM183AP1, AL022345.10, RP11-109L13.5, DUX4L7, RP11-312P21.2,
ISCA2P1, RP11-973N13.5, OR7E39P, AC133141.1, CIMIP4, CTC-457E21.5, RP11-479A21.1, RP11-51L5.1, CALM2P4, ZNF725P, BTBD6P1, GNG10P1, FAM197Y6, RNASEH1P1, RP11-157J24.1, RP11-116B13.1, AC012493.1, RP11-1299A16.1, SFR1P1, RP11-1029M24.4, NDUFS5P1, KRT71, RP11-331H2.4, PPP4R3C, CTC-575D19.1,
RP11-536P16.4, NPAP1P4, RP11-301M17.2, RP11-321E2.13, RBISP1, LYPD2, RP11-241I20.4, AC073325.2, RPL9P15, RP11-758I14.2, SNRPCP14, VN1R96P, EEF1A1P32, CNGA4, HMGB3P5, CYCSP40, RP11-136G2.1, SUMO2P7, RANP2, ALOX15P2, RP11-274B21.5, RP11-536P16.8, MTND6P20, RP11-248J23.7, BFSP2,
GLYCAM1, KYNUP2, LL22NC03-80A10.11, TBL1YP1, AC010153.3, RP11-368P15.1, RP11-404K5.1, RP11-178L8.1, YBX1P5, RP11-402P6.6, RP11-409C19.2, ASIC5, RP11-344N10.4, OR11H7, AC109638.1, MTCO3P1, CDY7P, RP11-622A1.1, AC007559.1, GHRH, CTD-2027G2.1, AC067940.1, FABP5P5, PSMD7P1, CBX3P7,
RP4-612B18.3, AKR1B1P4, RP11-467L13.4, RPS20P10, BNIP3P18, KRT83, TPRKBP2, C5orf46, PGBD3, SNRPEP3, MTND4LP19, RP11-185N2.1, RP11-139F4.2, RPL12P43, RP11-158L12.2, CTD-2230M5.1, KB-1582A10.1, MAG, RP3-477M7.6, RPL7P2, ATP5F1AP7, AC006116.13, RP11-368P15.2, ZNF705B, RP11-187C18.4,
CTB-49A3.1, AC116050.1, MSLN, RP11-545G3.2, AC008132.13, RARRES2P3, DPRX, RP11-885L14.1, RP11-810O3.2, RTL3, HMGB3P1, MTND3P19, PAGE4, CTD-2309H9.4, MRPS18CP4, OR2U1P, MT1P1, RP11-83M16.1, CCL17, RP11-578F21.9, OR4F8P, RP4-687K1.2, LCN2, NPM1P45, CCL15-CCL14
